Vesicoureteral Reflux 3
Rattus norvegicus, Rat Genome Database disease ontology annotations

Identifier: DOID:9004716
Synonyms: SOX17-RELATED CONDITION; VUR3
Parent terms: is a vesicoureteral reflux
Evidence codes: ISO sequence orthology

Genes annotated directly (1):
- Sox17 (SRY-box transcription factor 17): ISO from OMIM; ISO from ClinVar PMID:25741868
